Organism: Mus musculus
Source: Gene Ontology annotations
Aspect: molecular function
Evidence codes: IEA electronic annotation; ISO sequence orthology; ISS sequence or structural similarity

Genes annotated directly (1):
- Csgalnact1 (chondroitin sulfate N-acetylgalactosaminyltransferase 1): enables, ISS; IEA; ISO

GO term: peptidoglycan glycosyltransferase activity
Catalysis of the reaction: [GlcNAc-(1->4)-Mur2Ac(oyl-L-Ala-gamma-D-Glu-L-Lys-D-Ala-D-Ala)](n)-di-trans,octa-cis-undecaprenyl diphosphate + beta-D-GlcNAc-(1->4)-Mur2Ac(oyl-L-Ala-gamma-D-Glu-L-Lys-D-Ala-D-Ala)-di-trans,octa-cis-undecaprenyl diphosphate = [GlcNAc-(1->4)-Mur2Ac(oyl-L-Ala-gamma-D-Glu-L-Lys-D-Ala-D-Ala)](n+1)-di-trans-octa-cis-undecaprenyl diphosphate + di-trans,octa-cis-undecaprenyl diphosphate + H+.
Identifier: GO:0008955
Parent terms: is a hexosyltransferase activity
